Organism: Sus scrofa
Source: Gene Ontology annotations
Aspect: cellular component
Evidence codes: IBA biological aspect of ancestor; IEA electronic annotation

Genes annotated directly (1):
- MTO1 (mitochondrial tRNA translation optimization 1): part of, IBA; IEA

GO term: GTPBP3-MTO1 complex
A protein complex consisting of GTP binding protein 3 (GTPBP3) and mitochondrial tRNA translation optimization 1 (MTO1). The complex catalyzes the formation of 5-taurinomethyluridine at wobble position U34 of mitochondrial tRNAs.
Identifier: GO:7770010
Synonyms: 5-taurinomethyluridine-tRNA synthase
Parent terms: is a transferase complex
